Cell type: Memory CD4+ T cells, Immune_plus
Species: Homo sapiens
Database: ScType database
Tissue: Immune_plus

Expressed markers (31):
CCR6 CCR7 CD2 CD247 CD25 CD27 CD3D CD3E CD3G CD4 CD45RA CD45RO CD52 CD6 CTLA4 DAPL1 FOXP3 GZMB IL2RA IL7R ITGAM LCK LTB PTPRC S100A4
SELL SHISA5 THY1 TNFRSF8 TRAC TRBC2
